Gene list: CA3 field, left
Species: Homo sapiens
Database: Harmonizome dataset Allen Brain Atlas Adult Human Brain Tissue Gene Expression Profiles
Set type: tissue
Association: gene-tissue associations by differential expression of gene across tissues
Measurement: gene expression by microarray

High expression (1639):
EFCC1, POM121B, LPCAT1, RAD23B, CHERP, SIN3B, PAPOLG, TG, RBM15B, CNTNAP1, OPCML, PREPL, FAHD1, CYSRT1, RAD18, SCAF4, OLA1, OSR1, RNF10, HMGCR, BRINP1, GAS2L3, EFR3B, YWHAZ, TSLIG3A,
SNAP91, ZNF676, QPCTL, MTCL3, ADGRA2, ROCK2, B3GALT6, PTPRE, LINC01547, FOXK2, ITM2B, EIF3CL, SULF2, QSOX1, AGPAT1, FGFR1OP2, ACVR1, SLC25A22, ARHGAP35, HDGFL2, CTBP1, UBE2B, DGCR2, SIPA1L3, DCTN5,
SLC3A1, VPS13A, CELSR2, ZNF436, KRTAP4-8, LMBR1, RAB8B, AGK, PTGS1, FBXO21, MAN1B1-DT, LOC100132304, TMEM150C, HYCC1, LINC00552, BCL9, ARF1, PRKAG2, NRP1, ZNF208, DLG2, DNAJC5, YWHAB, SYNJ1, GALNT17,
ORC5, SNAP25, B3GAT2, SYN1, VTI1A, AHRR, USB1, MFSD12, UTP4, GEMIN8P4, FAM241A, IQCJ, LOC441666, TBC1D24, FOXD4L4, RNASEH1, AFF2, WDR26, FAM53C, GRIPAP1, STRN4, EPHA4, SEMA6B, RASGRF1, LATS2,
SHISA6, MRPS27, ARRB2, NALF1, ECD, PARP8, SDK1, RBM11, MYLK4, BIRC3, CHMP7, SLC17A7, MBNL1, DCC, ARHGEF6, B4GALNT1, CYB5B, ACVR1C, PRKCE, PPARD, NLGN1, CARM1, TRIM69, NPTX1, SEH1L,
CACNG8, C1orf52, MAP4K3, ARL6, FURIN, NAP1L2, NR4A3, CNTN1, FOCAD, GRM7, SPOCK1, TSPAN18, SREBF2, YWHAH, USP14, RSPO3, LYNX1, TMEM250, XYLT1, UBE2E2, POMT1, SMPD3, APLF, COQ2, BSN,
SYN2, MAP2K4, CHST11, SGIP1, ATXN10, CPNE6, MORC1, GALNT18, CASD1, NOCT, NAPB, MLLT3, DUSP4, NNMT, GOLGA8O, NCKAP1, CDK14, CIB2, AMPH, DPY19L3, NAV3, TIPE3, AK5, FAM149A, CCNC,
DPYSL4, ATP6AP2, TOR1A, FLJ23867, CMTR1, LOC642852, DPP6, SV2B, HUWE1, NRIP3, CDC42BPB, TTL, FAM174B, ZNF71, ABI1, ASNS, WDR7, AAK1, EIF4E3, RAP2B, LINC-PINT, NEURL1B, LIPG, PORCN, TMEM181,
SEMA5B, TMT1B, KIT, LETM1, USP32P1, LRP12, FABP3, BCAS4, EXOC4, ZWINT, SLC66A2, SKA3, ZNF469, HMGCS1, ATP6V1E1, LINC00158, FMNL1, ARHGAP28, PELI1, BTBD9, RECK, IL34, CACNA1I, SMIM10L2A, NOS1AP,
MGC45800, ST3GAL2, PRKCA, NETO1, RARRES1, TPRG1L, TBPL1, CELF4, DMXL2, EHBP1, CLSTN2, NPTXR, ADRA1D, GPATCH11, NDUFAF7, SHANK2, CSNK1G1, NT5DC3, TENM3, SLC49A4, PPM1E, ERLIN1, TOMM34, CARMIL2, HHIP-AS1,
EPS15, ARHGEF17, PTPRG, SH3RF3, EXOC7, ARFGEF2, NR3C2, ADCY9, RTN4RL2, SNHG20, NCLN, HUNK, NMNAT3, VPS50, ING5, CENPO, CTRB2, NOL9, TAB3, PPFIBP1, OVCH1, RNPS1P1, PRKCG, CYFIP2, WNK4,
TRHDE, GRK3, NPTN, PPP2R5C, PCDH8, NKD2, CNOT12, CEMIP2, PHF14, DNAJC6, NCOR2, SLC24A3, KMT5A, TLE3, ITGA4, ATP2B3, UXS1, NAPA, MTMR1, ZNF440, ITPK1, PLAA, KCNQ2, PPP2CB, NECTIN3,
PLEKHA2, RELB, LDOC1, TENM4, ATAD1, ZNF354A, FZD1, EPS15L1, GALNT2, PTPRS, CUL5, GATAD2A, SCN3B, BHMT, GRIA1, CLINT1, PLXNA4, RAB12, PDK3, GVINP1, LEMD3, CCDC28A, MEAK7, SHANK3, PCDH1,
PIM2, SOCS2, RNPS1, LSM12, KCNA3, BBLN, HMGXB3, KCNK6, LOC100129361, SHMT2, ABHD12, PFN2, NOP56, ZFYVE27, MTA3, GLRX, MRPS17, B4GALT6, DENND10, SUSD4, ITGA9, DOCK4, SCN8A, KNDC1, NOLC1,
PRRG3, FGF13, KREMEN2, GDI1, PRKN, MED15, LARP1, BTNL9, ELAVL1, NF2, PRKCI, OLFML2B, PYCR3, PRXL2A, ACSL4, WASF1, CALM2, ATL1, CPNE4, ANKRD11, APOOL, CLIP3, MAFG, TM7SF2, FREM2,
SLC12A5, CELSR3, NDUFA10, MARK1, MINK1, ARL8B, LSAMP, DEAF1, TTC3, GPATCH2, RAB39A, STX6, KLHL2, LINC00654, PCSK7, CPT1C, UBAP2L, CCNY, B3GALT1, RNF11, ARL17B, RNF157, PIP5K1A, PCDH20, LEPROTL1,
RTF1, NHSL1, SCHIP1, MMP17, EIF3C, ANKRD42, MED12L, TRMT6, APC, DCDC1, FKBP1A, ZDHHC14, B3GAT1, SEPTIN3, IL27RA, AHDC1, GRIA3, NEXMIF, VSTM2L, HSPH1, USP12, CCAR2, TRAK1, PGBD5, MATR3,
PANK2, FNIP2, ADGRL1, GRIK4, USP10, MPPED2, DRG2, CCDC169, LRRN2, UBE2Q1, CLMB, YWHAG, PTPN1, DDI2, HOMER2, JPH3, CHMP1A, CAMK2B, KAZALD1, PRDM8, C19orf12, METTL1, GINS2, ABCC1, ANO5,
CORO1C, RBFOX1, AVL9, NCAM1-AS1, SNPH, GRIK5, ATP6V1H, SPC25, ARHGEF3, MR1, CHST1, SLC43A2, MYCNOS, LONRF1, HSPBAP1, KCNG3, NKIRAS1, PPP2CA, SLC47A1, EPHA6, TBC1D30, POMZP3, REP15, KPNA3, NEUROD6,
LINC01590, SUB1, PLPPR2, TMEM8B, ARL15, SMIM10L2B, RYR2, ALPK1, PCLO, APBA2, IMPA1, PTPRA, CPE, PKP2, EXOC6, DOCK9, RASSF5, CCDC43, AGAP2, ACTB, NOVA2, ZNF518B, ZNF510, SLITRK3, TCERG1,
TPD52, PCDHGC5, PNO1, LTV1, AKIRIN2, KCNT2, SCML2, CWF19L1, ANK2, SNAPC3, PDHA1, RRP7A, MICB, DCDC2B, CABYR, ATP1A3, CNKSR2, UBE2W, IGF2R, SORT1, FLJ38576, XYLT2, GRIA2, ZBTB2, STIM2,
PUS7, CATSPERZ, HYOU1, ARHGAP26, FKBP5, WASL, CCBE1, CNIH2, KCNN2, RNF182, NRP2, PPP4R4, LRRC57, WIPF3, PLPPR4, EPN2, DGKZ, SLC9A6, SENP5, LINC01554, TSC22D1, BLTP3B, LIMD2, MRTFA, SLC35E2B,
APP, FAM151B, KCTD6, ALDH3A2, TSPAN16, ATF6, AP3S1, CFL1, HEATR5B, SLC4A8, CRMP1, AP2B1, PVT1, HOPX, SH3RF1, CMIP, LMBRD2, WDR5, FYN, MTOR, TRAF5, NSF, GPR45, ZNF101, SLC68A1,
GFOD1, RASL10B, PPP1R13B, SYNGAP1, ZNF189, TMEM86A, ACTR3, B4GALNT3, JAKMIP1, NIN, TP53RK, TMA16, WNT5A, THY1, BEX3, NECTIN1, TRPS1, TTC39C, ARSB, NFKBIZ, RPTOR, VASH2, PSPC1, LY6E, PEAK1,
PRICKLE2, DYRK2, HDLBP, M6PR, ARGLU1, SEC61B, KLF3-AS1, NELL2, TTYH3, LOC100294033, PCNX1, E2F3, TRAIP, VWA7, GABRB3, WDR1, FBXL18, ADD2, ANKRD33B, CADPS, TESC, WIPI2, MYH9, RAPGEFL1, CCNF,
EXT1, RALGPS2, CHM, STUM, NUDT3, TMEM201, GDAP1, MTMR12, MIR22HG, WWC1, CACNA1E, OR5T2, SEL1L2, TTPAL, NDFIP1, MMD, AP1G1, PNMA8A, CNOT4, CDC40, VXN, CASP14, C2CD2L, NUP93, TBC1D5,
CPNE2, TADA2B, PRRC2B, CAPZB, TTC19, TEAD1, ATP6V0A1, DDX10P2, FAM204A, ZNF18, RNF24, DLG3, CLPTM1L, MAZ, NAV1, ANKRD20A7P, SLC9A2, ELOVL4, WNT10A, LONP2, ACTR2, NECAP1, ZNRF4, ACTR8, ITFG1,
HEXA-AS1, STRADB, WDR47, DMRTA1, LINC03124, AFF3, RBBP5, KCNMB2, DUSP19, CDC50A, NEK2, GHSR, VAMP2, B3GALT5-AS1, LOC729603, TMEM150B, EIF4G3, RFK, KYAT3, GPR155, ST6GALNAC5, SNX13, XRCC5, SAP130, RFC5,
YWHAEP5, PPP3CB, TEX2, LMTK3, ARRDC1, DCLK2, KHSRP, LOC391722, PARVA, HAUS7, MRPL49, NFXL1, PRCC, APBA1, SLC6A17, PDGFB, KCTD13, NFE2L1, IDH3A, ZNF75A, IL18R1, CDK5R1, CEP83, MAPK8IP1, MAPRE3,
RIMBP2, NSUN2, BASP1, KIAA1191, ZNF883, BDNF, LACTB, KIAA0930, PLK2, UBE4B, DRC9, MED8, KCNJ6, KRTAP20-3, KIF3C, AREL1, UHMK1, BABAM2, HPCA, INTS1, BIRC2, TRIM2, CPLX2, HS6ST3, GPD2,
PCDHB2, NUMBL, MTMR9, LINC00205, CHCHD6, SERAC1, NABP1, YTHDF2, LRRC75A, LRRTM1, KCNQ5, SPRY1, ANAPC1P1, ANKRD20A3P, ZNF623, PJA2, CHST12, FOXJ3, GPATCH2L, CFAP92, RNF185, SEC23IP, TRPC4, KSR2, KDM2A,
SRPX2, GRB2, CCDC32, PCDHA3, KCNG2, PACS1, VPS36, KCNN1, LINGO1, ZAN, AGAP3, UBLCP1, RAB40AL, MAPK8IP3, FAM78A, DCAF5, PARP11, ERICH3, ARHGDIA, KCNIP2, PNPLA3, SYT5, APTX, MPV17L2, PPP1R10,
DMD, ELMO2, FSCB, AK4, FAR2, PTGR1, CORO2B, MARK2, MEX3B, C1QBP, TTC13, ZNF428, MAPK1, IRS2, BRD2, SRSF5, SRD5A1, SLC67A2, RAB11FIP2, NCEH1, LMAN2, ZNF778, CERS5, ARC, SEPHS2,
LRP11, IRF2BPL, ADH4, PHLPP2, YTHDF3, ARID1B, PDE4D, RAPH1, LOC652276, AAGAB, AJAP1, TNFRSF10B, DENND1A, ANKMY2, ACTR6, SANBR, CSNK2A1, UBQLN2, NTRK3, NPHP4, ATP6V1D, SPOUT1, SOCS7, ELP3, YWHAE,
MRC1, KLF12, HSPA4, PRR14L, LINC00319, STC2, PLPBP, NACC1, ZC3H12D, ACTR3B, HTR7, RNFT2, ABL2, WDR37, TAOK2, PPP1R12A, USP22, BHLHE22, GPALPP1, PLPPR5, TMEM63B, BRSK1, PTPRO, GUCY2GP, EPHB2,
SAP30BP, WDR82, EID3, SDAD1, RAB6C, PRMT3, LMO2, LARGE1, ATP6V0E2-AS1, FBXO34, C5orf22, UBE2D1, SLIT1, QTMAN, MIPEP, E2F5, GNAZ, NLGN3, CRLS1, PTK2, ZNF391, YTHDC2, ZNF286A, ICE1, PANK3,
FOXD4L3, SPEG, TSC22D2, PFKP, CDK17, RAB3D, SYDE2, TACC2, RPGRIP1L, GRIP1, LOC441455, ERGIC1, LGI1, DNAJA3, MNT, TDRD9, BRAF, TMEM182, MRPL42P5, PLA2G3, SDCBP, TCAF1, CDH9, PACRGL, GLO1,
LINC02693, TMSB4XP8, AASDHPPT, HAUS2, RBBP4P1, NME7, TMEM127, SACK1H, MIR137HG, SLC16A2, BMP7, CACNA2D3, SLC25A23, CSNK1D, DNAJC28, DBN1, ZNF311, ECPAS, OR1J4, BRD4, NIM1K, ATP6V1B2, RASL11A, RFT1, NOM1,
MAGEE1, DR1, MTMR6, CXADRP3, UBXN2B, SELENOI, MISO1, FAM182B, CACNB1, DBT, PPP6R1, CHPF, CNRIP1, ZFP1, AP2A1, CHRNA1, MIS18BP1, LOC90784, ATP2C2, SCAMP5, RESP18, EME1, GLS, JMJD4, GNAQ,
ZNF728, KSR1, LOC100132249, ZKSCAN3, CCND3, MRPL1, STXBP5, HOXB7, VPS39, NCOA2, BBS7, RASGEF1A, NLGN2, ATP2A2, YWHAH-AS1, HEY1, UBE2O, ATG16L1, CLSPN, TAF5L, LRFN5, VCF1, PIK3R2, OGFRL1, CSNK1G2,
GRID1, PLCG2, PABIR2, NRG3, WNT2, NAPG, IPO11, LOC100288929, FEZF2, LAMTOR3, EFNB3, PLXNA3, NPY2R, PDS5B, LRRC4B, BTN2A3P, AP1AR, MARK4, ZNF837, CAGE1, XPO6, SMAP1, TMEM158, CDH11, CIBAR1P2,
USP6, ANKRD20A9P, UCHL5, CCDC171, SAYSD1, MYCL, DMRTC1, LYRM9, ZDHHC19, LRRTM2, ERCC8, CFL1P1, KDELR1, SFMBT2, RTN3, MCOLN3, CEP19, EVPL, RAPGEF2, ST8SIA3, ZBTB20, BAIAP2, TFR2, C3orf22, SLC1A1,
CSRNP3, VPS37B, C8orf48, ARHGEF11, FBXO45, L1CAM, SLC25A16, COA8, ATXN7L2, OAS3, NRN1, TMPPE, ACP2, APOL6, OR10A4, FARSB, PI15, MOB1B, FRRS1L, NAMPT, GOLGA8CP, PCDHB6, NBL1, PTPA, CHST5,
ELAPOR1, PCDHB3, KCNAB1, CAMK1, RHBDD2, PGBDF, ANKRD20A8P, YAF2, CDC42SE2, LOC728673, CBX4, CBFA2T2, LGALS8, SCGN, SLC7A6, FAM25A, NSG2, BAG4, EGR1, ENO4, VSTM1, ZFAND5, RGPD4, BEND4, POMK,
TBC1D22A-AS1, ASTN1, RERE, SPANXN2, SUDS3, CYP4F35P, HYCC2, ORMDL3, DLGAP4, MYADM, SYT3, PPP1R11, SCN11A, HERC2, BEX4, AP4E1, SYT1, ZFAND6, PIERCE1, WARS1, ARHGEF4, NOP58, ENTPD6, PGAP4, GUF1,
PMS2, AKAP13, TAOK1, LINC01521, TRAF3, TRIO, ZBTB45, MIR7-3HG, PIP5K1C, RNF25, PALMD, ARPC5L, ALDH8A1, NEUROG2, TANC1, PAPSS1, FKBP1B, BPNT2, LCN1, ZDHHC24, TADA3, LRRC2, OR2A14, GNG2, NCR1,
ATP6V1A, TOR1AIP2, CORO7, TRAF7, AFDN, TBC1D13, EIF3B, HOXD8, SSX2B, FAM171A1, CTPS1, CAMK1D, TRPC2, ACVR1B, TTC5, NOC2L, CYP21A2, MOB3A, PMM2, MED19, PHAF1, MGAT4C, CDC42BPA, TENM2, DUSP5P1,
LINC01551, STRN3, ZNF608, CNIH3, PSRC1, BMP8A, FYTTD1, TOGARAM1, ARHGAP39, KIAA0319, USP33, SSC4D, LINC00632, METTL15, IGF1R, ZNF69, HERC4, CEACAM21, CLCC1, C7orf57, LOC440934, URB1, PPP1R9B, TMEM121B, ALDH18A1,
PPP3R1, SLA, NSMCE3, UROS, COX8C, WDHD1, LIN7A, KRTAP17-1, STK36, ADRA2A, PAQR9, ELAVL2, LUC7L, BBS5, SCOC, ZBTB11-AS1, CAAP1, TOP1P2, CHP1, ZNF229, DNAL1, ANKRD30BP2, WDR44, TOP1P1, ANKRD20A5P,
CLTB, NCDN, LINC02907, CHD3, ATP8A1, NAT10, CELF3, ARHGAP44, SSUH2, ZNF615, PRKACA, RAB2A, POGLUT1, HS3ST4, ZBTB9, ATP2B1, SUGP2, TIPE1, LOC646903, MYL12B, RNF44, MSH3, BPIFB3, ARMCX2, RUBCNL,
RAB7A, GMCL2, GOLGA8J, DAGLA, TXLNA, BTBD6, DLG4, EFR3A, TRNT1, NUDT21, SIGLEC15, RGMB, DKK3, RYR3, KRT15, TSNAX, LOC442517, MYBBP1A, COPS9, GOLGA3, XK, ALG12, USF3, LYRM2, TXNL1,
PEDS1-UBE2V1, NEDD4L, SMCO4, LINC00471, CST2, OAZ1, WBP2, COG1, EGR3, CNR1, VASH1, SERGEF, GCAT, IP6K1, PSD, ARL6IP1, CCDC6, ZFHX2, LRRC27, TMEM198, ARID4A, UBFD1, KLK4, ZMAT3, CSNK2A3,
LINC00545, S1PR4, AP2A2, SGPP1, SLC6A6, PGRMC1, MAP3K7, NEK10, EIF2B3, HTR4, CASP9, NLGN4X, ADAMTS1, YIPF4, DYNC1H1, PPFIA3, PEX26, CABP7, NEUROD2, CHFR, LOC728470, OR10G3, TAP2, FZR1, BAHD1,
TANGO2, MAP3K5, ACRV1, CANX, CDH2, DYNLL1, CCL17, ARPC5, PTX3, KRTAP22-1, MYH10, OR10P1, ENOX2, ZFAND3, TSPYL2, ZNF346, FHL1, ZNF577, LY6H, EIF3M, CHCHD3, MTPN, ABCE1, ACTR3BP2, FRK,
RIMS1, SCYL2, ANXA7, MAP3K10, CFAP107, LOC100128979, IGFBP3, MAD2L1BP, SSR4P1, HLA-DMB, MTCH2, LARGE2, SNX4, MAPRE2, SCAF1, DZIP3, EAF1, CNTNAP3, CALM3, CCDC9, ATR, OPA1, PROS1, MAP1S, PUM1,
GIT1, SNX8, ANKRD29, NF1, PSMA4, TOMM20L, KCNA1, PPHLN1, FAM161B, OR10A5, LAIR2, SSRP1, FAM90A1, NUCKS1, LPAR3, INPP5K, HNRNPLL, GSR, FCRLB, SAXO4, PMS2P5, CAMLG, ICAM5, DENND6B, SYT13,
CAMSAP2, RHOT1, NUTM2F, DLG5, TRPC1, TPP2, NUFIP1, HTR7P1, RAE1, SLC8A1, PABPC4, ENY2, GRAMD4, HSP90AA1, RELCH, CDH4, FAM86C1P, TECPR1, GOPC, SLC6A10P, MAN1A1, KDM7A-DT, KCNB2, SNX32, CCDC92,
PSMD11, EMX2OS, TMTC1, DSTN, FZD7, TFF2, RAB6A, FAF2, FASTK, UNC5CL, BCL11A, LOC100132147, CHRM1, UBE2J2, KLHL11, DRC5, COPS7B, DNAJC16, NUDCD3, ROPN1L, PF4V1, GRIN2B, AIRIM, SPAST, ITIH6,
KRTAP19-5, GOLGA8EP, PCDHB17P, ZNRF1, RFX1, LARS1, EGR4, TMEM45A, NSMF, KBTBD6, CLASP1, EXD2, RNF175, AGFG2, PIANP, RIN1, INTS6, GNAO1, PSMD8, GMCL1, OR10A2, CIAO1, SNTG2, RAB3A, CENPU,
RLIMP3, AOPEP, BMP3, GRAMD1B, RHEB, CHGB, NNAT, MRGPRX4, DDX49, PSMD13, ADGRF5P1, LRRC10B, TRAPPC10, ZNF277, SLC7A1, BCAP31, JAK3, HTR3A, ADIPOR1, KLHL25, TMEM131, ZFP28, CATSPER4, BMERB1, CRPPA,
RNF126, DNAAF9, OGA, RETNLB, SOFU1, ATF2, ATOSB, SYNPO, SLC60A2, GABRA5, C6orf120, DAPK1, NAA30, SLC39A2, CBX6, TAS2R9, TTC23L, PRDM15, VPS26B, TMEM130, RARA, FAM86C2P, USP9X, NCAM2, KRT78,
RFLNB, ARHGAP11A, VCP, ARMH1, NDUFAF6, KNTC1, UBXN6, TOP1MT, P4HA2, COPS3, YY1P2, DNAH12, IFNGR2, PRMT2IP, IGFBPL1, RBPJL, CRNN, DDX28, SQOR, RRAGB, POPDC3, LOC643923, ODAD3, AP3D1, RPUSD1,
IQCH, NFATC2IP, GEN1, ZMYM3, ZNF318, SLIT3, FAM220A, KIAA0753, TTTY4B, ANKRD27, TNNI3, ZNF35, ZNF516, HPSE, MEST, BMP8B, ZNF324B, ALKBH6, SLC35F5, SNX2, TRIM71, EPDR1, UBALD1, OR51A7, FAM193B,
GLYR1, CACHD1, DTX3, RAB9B, STXBP1, NCALD, ZDHHC3, S100A5, PRLHR, METTL2A, PSMD3, HOXC12, JAK1, MYCBP2, CXADR, OR13H1, ZMYND8, TEKT5, DIAPH2, CAPRIN1, CACYBP, DGKQ, DCHS2, IL17RA, RPRD2,
NORAD, PIK3CB, ATP1B1, GNPTAB, FUBP1, ELL2, ZNF91, NDUFA5, GPR39, SLC25A45, GABRP, ZNF470, COLCA1, GALNT16, RAB3GAP2, DSC2, SLC35G3, PTPRN2, INPP1, PPP2R5E, CCDC87, ANAPC1, TSPAN5, IFT140, LGALS14,
PALM2AKAP2, RAB3C, OSBP, ABHD6, PTGIR, DAP3, SLC34A2, CLCN6, SEZ6L, HCFC1, EIF5A, TM2D2, LOC284412, LOC391334
